# eticlopride

Organism: Homo sapiens
Source: Harmonizome dataset CTD Gene-Chemical Interactions
Set type: chemical
Association: gene-chemical associations by manual literature curation
Measurement: association by literature curation

Genes (11):
MAPK3 MAPK1 NR1I2 FOS POMC CREB1 TREX1 ELK1 RGS4 PPP1R1B DRD2

Link: http://ctdbase.org/detail.go?type=chem&acc=C045989
